microRNA set: Tcf21
Species: Mus musculus
Database: miEAA, miRTarBase mature

microRNAs (8):
mmu-miR-344d-3p, mmu-miR-344e-3p, mmu-miR-369-3p, mmu-miR-374b-5p, mmu-miR-410-3p, mmu-miR-466b-3p, mmu-miR-466c-3p, mmu-miR-466p-3p
